Organism: Macaca mulatta
Source: Gene Ontology annotations
Aspect: molecular function
Evidence codes: IEA electronic annotation

Genes annotated directly (2):
- KCNJ2 (potassium inwardly rectifying channel subfamily J member 2): enables, IEA
- KCNQ1 (potassium voltage-gated channel subfamily Q member 1): enables, IEA

Further genes annotated to more specific terms (10):
- KCNA5 (potassium voltage-gated channel subfamily A member 5)
- KCND3 (potassium voltage-gated channel subfamily D member 3)
- KCNE3 (potassium voltage-gated channel subfamily E regulatory subunit 3)
- KCNE4 (potassium voltage-gated channel subfamily E regulatory subunit 4)
- KCNE5 (potassium voltage-gated channel subfamily E regulatory subunit 5)
- KCNH2 (potassium voltage-gated channel subfamily H member 2)
- KCNJ5 (potassium inwardly rectifying channel subfamily J member 5)
- KCNJ8 (potassium inwardly rectifying channel subfamily J member 8)
- MRPS6 (mitochondrial ribosomal protein S6)
- SCN2B (sodium voltage-gated channel beta subunit 2)

GO term: voltage-gated potassium channel activity involved in cardiac muscle cell action potential repolarization
Enables the transmembrane transfer of a potassium ion by a voltage-gated channel through the plasma membrane of a cardiac muscle cell contributing to the repolarization phase of an action potential. A voltage-gated channel is a channel whose open state is dependent on the voltage across the membrane in which it is embedded.
Identifier: GO:0086008
Parent terms: is a voltage-gated potassium channel activity
Child terms with annotated genes: voltage-gated potassium channel activity involved in bundle of His cell action potential repolarization (1); voltage-gated potassium channel activity involved in atrial cardiac muscle cell action potential repolarization (3); voltage-gated potassium channel activity involved in SA node cell action potential repolarization (1); voltage-gated potassium channel activity involved in ventricular cardiac muscle cell action potential repolarization (9)
